Organism: Drosophila melanogaster
Source: Gene Ontology annotations
Aspect: biological process
Evidence codes: IDA direct assay; IGI genetic interaction; IMP mutant phenotype; NAS non-traceable author statement

Genes annotated directly (12):
- eve (even skipped): involved in, IMP PMID:20708593
- hbs (hibris): involved in, NAS PMID:11684662
- kirre (kin of irre): involved in, IDA PMID:11684662; NAS PMID:11684662; IMP PMID:20708593
- lbe (ladybird early): involved in, IMP PMID:20708593
- Mp20 (Muscle protein 20): involved in, IMP PMID:20708593
- mspo (M-spondin): involved in, IMP PMID:20708593
- Pax (Paxillin): involved in, IMP PMID:20708593
- Rho1 (Rho1): involved in, IGI with Rok PMID:25684354; IGI with kirre PMID:25684354; IGI with Ced-12 PMID:25684354
- Rok (Rho kinase): involved in, IGI with Rho1 PMID:25684354
- rst (roughest): involved in, IDA PMID:11684662; NAS PMID:11684662
- sns (sticks and stones): involved in, NAS PMID:11684662
- zip (zipper): involved in, IGI with kirre PMID:25684354

Complexes and other annotated entities (6):
- rst cell adhesion complex: involved in, IDA PMID:11684662
- hbs-rst cell adhesion complex: involved in, NAS PMID:11684662
- sns-kirre cell adhesion complex: involved in, NAS PMID:11684662
- hbs-kirre cell adhesion complex: involved in, NAS PMID:11684662
- kirre cell adhesion complex: involved in, IDA PMID:11684662
- rst-sns cell adhesion complex: involved in, NAS PMID:11684662

GO term: regulation of myoblast fusion
Any process that modulates the frequency, rate or extent of myoblast fusion.
Identifier: GO:1901739
Parent terms: is a regulation of syncytium formation by plasma membrane fusion
Regulates: regulates myoblast fusion
